Organism: Mus musculus
Source: miEAA, miRWalk GO mature

microRNAs (7):
- mmu-miR-101a-3p
- mmu-miR-101b-3p
- mmu-miR-124-3p
- mmu-miR-130a-3p
- mmu-miR-17-5p
- mmu-miR-19a-3p
- mmu-miR-340-5p

microRNA set: GO0042405 nuclear inclusion body
